T cell differentiation in thymus (GO:0033077)
Danio rerio, FishEnrichr library GO Biological Process GeneRIF Predicted zscore

Set type: genes predicted for the term from their co-expression with genes already linked to it

Genes (56):
- six7 (SIX homeobox 7)
- marchf8 (membrane-associated ring finger (C3HC4) 8)
- odad3 (outer dynein arm docking complex subunit 3)
- rhol (rhodopsin, like)
- irf10 (interferon regulatory factor 10)
- pkz (protein kinase containing Z-DNA binding domains)
- cdc14aa (cell division cycle 14Aa)
- lyn (LYN proto-oncogene, Src family tyrosine kinase)
- esr1 (estrogen receptor 1)
- tlr1 (toll-like receptor 1)
- rho (rhodopsin)
- mpeg1.1 (macrophage expressed 1, tandem duplicate 1)
- wnt9b (wingless-type MMTV integration site family, member 9B)
- opn1lw1 (opsin 1 (cone pigments), long-wave-sensitive, 1)
- prnpa (prion protein a (Kanno blood group))
- runx3 (RUNX family transcription factor 3)
- optn (optineurin)
- irf3 (interferon regulatory factor 3)
- cdkn1d (cyclin-dependent kinase inhibitor 1D)
- elovl4b (ELOVL fatty acid elongase 4b)
- gadd45aa (growth arrest and DNA damage inducible alpha a)
- tnfrsf1a (tumor necrosis factor receptor superfamily, member 1a)
- slc18a2 (solute carrier family 18 member 2)
- gna12a (G protein subunit alpha 12a)
- il7r (interleukin 7 receptor)
- chrna6 (cholinergic receptor, nicotinic, alpha 6)
- grna (granulin a)
- hs3st3l (heparan sulfate (glucosamine) 3-O-sulfotransferase 3-like)
- nod2 (nucleotide-binding oligomerization domain containing 2)
- epas1b (endothelial PAS domain protein 1b)
- gatd3l (glutamine amidotransferase class 1 domain containing 3, like)
- cxcl11.1 (C-X-C motif chemokine ligand 11, tandem duplicate 1)
- arl6ip1 (ARL6 interacting reticulophagy regulator 1)
- shox2 (shox homeobox 2)
- opn4.1 (opsin 4.1)
- tnfb (tumor necrosis factor b (TNF superfamily, member 2))
- ccr7 (C-C motif chemokine receptor 7)
- rgs2 (regulator of G protein signaling 2)
- sting1 (stimulator of interferon response cGAMP interactor 1)
- blvrb (biliverdin reductase B)
- foxo4 (forkhead box O4)
- inhbb (inhibin subunit beta B)
- ifi30a (IFI30 lysosomal thiol reductase a)
- ponzr1 (plac8 onzin related protein 1)
- nme2a (NME/NM23 nucleoside diphosphate kinase 2a)
- camk1da (calcium/calmodulin dependent protein kinase IDa)
- sqstm1 (sequestosome 1)
- rln1 (relaxin 1)
- rnf213a (ring finger protein 213a)
- galr1a (galanin receptor 1a)
- phox2bb (paired like homeobox 2Bb)
- guca1ab.1 (guanylate cyclase activator 1Ab.1)
- nqo1 (NAD(P)H dehydrogenase, quinone 1)
- rbp3 (retinol binding protein 3)
- pmaip1 (phorbol-12-myristate-13-acetate-induced protein 1)
- hbaa1 (hemoglobin, alpha adult 1)
